Organism: Mus musculus
Source: NCI-Nature Pathway Interaction Database, Enrichment Map gene sets
Note: members projected from human orthologs

Genes (29):
Tbx21 Cd3e H2-Eb1 Mapk8 Il2 Jun Cd4 Stat4 Il2ra Il18 Crebbp Mapk9 Ifng Il13 Cd3g Cd86 Cd247 Irf1 Prf1 Fos Pias2 Il18rap Il18r1 Tgfb1 Cd80
Cd28 Cd3d Stat3 Etv5

Pathway: IL12 signaling mediated by STAT4
